orofaciodigital syndrome II
Mus musculus, Alliance of Genome Resources disease annotations

An orofaciodigital syndrome that is characterized by cleft lip/palate, lobulated tongue with nodules, dental anomalies including tooth agenesis, maxillary hypoplasia, conductive hearing loss, and poly-, syn-, and brachydactyly that has material basis in compound heterozygous mutation in the NEK1 gene on chromosome 4q33.

Identifier: DOID:0060959
Synonyms: Mohr Syndrome; Oral-facial-digital syndrome, type 2; Oral Facial Digital Syndrome, Type II; orofaciodigital syndrome 2
Parent terms: is a autosomal recessive disease; is a orofaciodigital syndrome
Evidence codes: IEA electronic annotation

Associated genes (1):
- Nek1 (NIMA (never in mitosis gene a)-related expressed kinase 1): implicated via orthology, IEA based on NEK1 (Hsa)
